GO term: autophagy
Species: Danio rerio
Database: Gene Ontology annotations
Description: The cellular catabolic process in which cells digest cellular materials, such as organelles and other macromolecular constituents, or non-self materials such as intracellular pathogens. Autophagy serves to provide essential nutrients under conditions of cellular stress; or can remodel intracellular structures during cell differentiation.
Identifier: GO:0006914
Parent terms: is a catabolic process; is a process utilizing autophagic mechanism
Child terms with annotated genes: autophagy of mitochondrion (27); macroautophagy (81); microautophagy (8); autophagy of peroxisome (5); chaperone-mediated autophagy (1); protein targeting to vacuole involved in autophagy (1); crinophagy (1)
Aspect: biological process
Evidence codes: IBA biological aspect of ancestor; IEA electronic annotation; IGI genetic interaction; IMP mutant phenotype; ISS sequence or structural similarity

Genes annotated directly (18):
- ambra1a (autophagy and beclin 1 regulator 1a): acts upstream of or within, IMP PMID:32333458
- atg3 (autophagy related 3): involved in, ISS; IEA
- atg4b (autophagy related 4B, cysteine peptidase): involved in, ISS
- atg5 (ATG5 autophagy related 5 homolog (S. cerevisiae)): acts upstream of or within, IMP PMID:24441423; IMP PMID:27467399; IMP PMID:28779098 | involved in, IEA
- atg7 (ATG7 autophagy related 7 homolog (S. cerevisiae)): acts upstream of or within, IMP PMID:24441423 | involved in, IEA
- becn1 (beclin 1, autophagy related): acts upstream of or within, IMP PMID:24441423; IGI with ZFIN:ZDB-MRPHLNO-081229-2, ZFIN:ZDB-MRPHLNO-141015-1 PMID:24967584; IMP PMID:27467399 | involved in, IEA
- eva1aa (eva-1 homolog A, regulator of programmed cell death a): involved in, IBA
- eva1ab (eva-1 homolog A, regulator of programmed cell death b): involved in, IBA
- mcoln1a (mucolipin TRP cation channel 1a): acts upstream of or within, IGI with ZFIN:ZDB-GENO-180409-5 PMID:28449103
- mcoln1b (mucolipin TRP cation channel 1b): acts upstream of or within, IGI with ZFIN:ZDB-GENO-180409-5 PMID:28449103
- nr1d1 (nuclear receptor subfamily 1, group d, member 1): acts upstream of or within, IMP PMID:27171500
- rb1cc1 (RB1-inducible coiled-coil 1): acts upstream of or within, IMP PMID:27818143
- rptor (regulatory associated protein of MTOR, complex 1): acts upstream of or within, IMP PMID:38512806
- snx14 (sorting nexin 14): acts upstream of or within, IMP PMID:25848753
- spns1 (SPNS lysolipid transporter 1, lysophospholipid): acts upstream of or within, IGI with ZFIN:ZDB-MRPHLNO-070126-7, ZFIN:ZDB-MRPHLNO-081229-2 PMID:24967584; IGI with ZFIN:ZDB-MRPHLNO-081229-2, ZFIN:ZDB-MRPHLNO-141015-1 PMID:24967584
- tp53 (tumor protein p53): acts upstream of or within, IGI with ZFIN:ZDB-MRPHLNO-070126-7, ZFIN:ZDB-MRPHLNO-081229-2 PMID:24967584
- vcp (valosin containing protein): involved in, ISS
- vmp1 (vacuole membrane protein 1): acts upstream of or within, IMP PMID:31526472

Genes annotated directly: involved in, IEA (12):
ulk1b uvrag atg2b atg14 atg2a atg13 gba1 atg9b bcas3 atg101 nrbf2a ulk2

Further genes annotated to more specific terms (69):
atg4da, bnip4, atp6v0a2a, tex264b, arl8ba, map1lc3cl, ykt6, si:ch211-212k18.15, wdr45b, tcirg1a, ddrgk1, sting1, si:dkey-28b4.8, retreg2, nipsnap1, rab33bb, retreg3, nipsnap2, hdac10, pex2, wdr45, wdr81, atg16l1, vti1a, fundc1,
cisd2, stbd1, vps37ba, vps13a, rimoc1, ufl1, nipsnap3a, ufm1, atp6v0a1a, acbd5a, vamp7, retreg1, bnip3, gabarapa, ufc1, pik3c3, lamp2, hspa8, atp6v0a1b, rab1aa, yod1, tp53inp2b, wipi2, spata18, vps25,
rab3gap2, tecpr1a, atg16l2, afg2b, elapor1, vps41, si:ch211-260e23.9, snx7, vps39, si:ch73-173p19.2, tmem41b, rnf213a, pik3r4, snx30, mfsd8, ambra1b, pacs2, emc6, vps13c
